Organism: Homo sapiens
Source: Gene Ontology annotations
Aspect: biological process
Evidence codes: IC inferred by curator; IEA electronic annotation; ISS sequence or structural similarity

Genes annotated directly (4):
- LRP4 (LDL receptor related protein 4): involved in, IEA
- LARGE1 (LARGE xylosyl- and glucuronyltransferase 1): involved in, IC PMID:9454835
- LAMC1 (laminin subunit gamma 1): involved in, ISS
- MUSK (muscle associated receptor tyrosine kinase): involved in, IEA

Genes annotated directly: involved in, ISS; IEA (4):
DAG1, LAMA1, MESD, LAMB1

GO term: positive regulation of skeletal muscle acetylcholine-gated channel clustering
Any process that activates or increases the frequency, rate or extent of skeletal muscle acetylcholine-gated channel clustering.
Identifier: GO:1904395
Synonyms: positive regulation of skeletal muscle AChR clustering; positive regulation of skeletal muscle nicotinic acetylcholine receptor clustering; up regulation of skeletal muscle acetylcholine-gated channel clustering; up regulation of skeletal muscle AChR clustering; up regulation of skeletal muscle nicotinic acetylcholine receptor clustering; up-regulation of skeletal muscle acetylcholine-gated channel clustering
Parent terms: is a positive regulation of receptor clustering; is a regulation of skeletal muscle acetylcholine-gated channel clustering
Regulates: positively regulates skeletal muscle acetylcholine-gated channel clustering
